Phenotype: resistance to chemicals: decreased (acetate)
Species: Nakaseomyces glabratus CBS 138
Database: Candida Genome Database phenotype annotations
Parent terms: is a resistance to chemicals: decreased

Genes whose perturbation gives this phenotype (3):
- AQR1 (Aqr1p): null, haploid, classical genetics PMID:23805133
- DTR1 (Dtr1p): null, homozygous diploid, classical genetics PMID:29184852
- PBS2 (mitogen-activated protein kinase kinase PBS2): null, haploid, classical genetics, these defects were not observed in the ATCC2001/CBS138 and Cg2633 strain backgrounds PMID:17616630
